MIF-AS1 (MIF antisense RNA 1)
Homo sapiens, LncTarD

Positively regulated targets (2):
- HOXB8 (homeobox B8): Breast cancer, ceRNA(miR-1249-3p), cell proliferation(+);cell migration(+);epithelial to mesenchymal transition(+); PMID 31097355
- COXFA4 (cytochrome c oxidase associated subunit FA4): Gastric cancer, ceRNA(miR-212-5p), cell proliferation(+);apoptosis process(-); PMID 30238562
